Organism: Homo sapiens
Source: ChEA3 tissue library, prostate
Content: genes co-expressed with the factor in samples of this tissue

Co-expressed genes (300):
HOXB4 LGALS9 TRDC HLA-J NINJ2 CAPN3 CHMP4A ABHD16A KCNE5 RCN1P2 CCDC33 RNASE4 ANKFN1 VPS11 RP13-33H18.1 MT1A SAA2-SAA4 RPSAP41 SPINK7 AC009120.3 DMBT1 ADGRG3 KIZ CHST4 RP11-182J1.14
REP15 AC093063.2 GOLGA2P2Y LGALS17A WFIKKN2 PYY2 EEF1DP2 IGKJ2 CYP4F24P ABCB1 RP11-403P17.5 TINCR RP11-536C10.20 AC007228.8 RP11-756A22.7 RP11-903H12.5 ARSLP1 XX-FW81066F1.2 SIGLEC6 PPP1R2P1 GS1-259H13.13 CSH1 RP11-382B18.5 IGKJ1 OR7E12P
RP11-303G3.6 AC073135.8 CICP6 AC055876.1 GLUD1P6 PFN1P3 RP11-15B24.3 REG3A CSPG4P5 GOLGA8M AC025263.3 GUCY2C ALPI CTD-2547E10.6 CLDN34 ULK4P1 OR8T1P RP11-727A23.8 ENDOU PARP4P3 CTD-2313N18.7 RP11-506K19.1 LILRA4 UBE2Q2P6 RP1-172N19.1
AL365273.1 AC023908.1 SIGLEC22P CSPG4P13 BMS1P3 RP5-937E21.8 DEFB131A RP11-343C2.7 AC004381.8 AP002884.2 LDC1P RP11-433C9.3 UPK1A DEFB109B MRPL35P3 RP11-145E5.5 ZCCHC18 RP11-192I24.1 RP11-1221G12.2 NRN1L OR5BT1P BMS1P21 PGA5 FAM238A RP11-605P22.1
RP11-481L19.3 RP11-697N18.3 RP11-215A19.2 RAB40AL RP13-228J13.10 RP11-404P21.9 RP11-586K12.13 TMEM139 RP11-844P9.2 SMIM2 OR6E1P RP11-885B4.2 CTD-2285G11.1 CD99P1 RP11-403I13.4 AC005779.2 HSFY2 RP11-795F19.5 CSH2 DEFB109D RP4-809F18.1 SULT1A3 RP4-614O4.11 CTXN2 OR7E101P
GOLGA8O TBC1D26 RP11-536C10.12 GS1-600G8.4 RP11-23J9.6 UBE2Q2P16 RPL23AP51 RP11-193F5.4 RP11-727A23.1 RP11-123K3.4 RP11-157L3.6 ANTXRLP1 TMEM247 C5orf67 RBMY2BP TCAF2P1 RP11-407P15.1 RP11-77K12.5 ENPP7P7 CYP2G1P ACKR5 TRGV1 IDSP1 TEX21P OR5E1P
SULT1A2 GS1-124K5.8 PTP4A1P6 RP11-402G3.5 KLF17P2 RP11-508N22.9 RP11-64D22.5 CTD-2649C14.1 UBE2Q2P11 RP11-96C23.11 KRT8P47 FGF10 AP005242.1 RP11-100G15.10 ADAD2 EEF1DP7 AC010642.2 TSSK1B ULK4P2 RP11-342A23.1 TRGV5 HCG27 RP11-392E22.5 TRIOBP RP11-23J9.7
RPS4XP16 MTTP PCBP2 HCG22 ANKRD62P1 UGT2B7 MRPS31P4 CYP4A26P RP11-236F9.2 RP11-369J21.13 BPIFB9P PKD1L3 FAM74A3 RP11-474N8.9 FIGNL2 AC090774.2 SASH3 HAND2 IFNWP19 GPR79P IL21 RP13-210D15.4 ENPP7P1 ENPP7P3 RFPL1
RP11-81A22.5 ZNF705A INHCAP NR2E3 ESRRAP2 BCRP7 RP11-402G3.3 MRPL42P4 IDI2 PPP1R2P4 RP11-69H7.2 OR2A1 RP11-741G21.1 BMS1P7 AP000347.4 FAM86KP DEFB109A PIK3R6 SPDYE18 SPTLC1P1 PGBD4P3 FAM187B2P AC016582.2 GRIFIN ACOT6
TSSK2 UBE2L4 CADM3 LA16C-306E5.2 C3orf85 RP11-106M3.2 FAM86FP RP11-141C7.5 CELF6 CLEC20A TRPV2 RAB28P5 CICP4 RP11-212P7.1 PRSS51 NME2P1 RPL13P6 RP11-98L5.5 CLEC19A TMEM265 RP11-343C2.9 ATE1OSP ATXN3L RPL23AP11 TRAV8-3
PTCHD3P1 GPR65 MIPEPP3 RP11-1223D19.1 OR5AH1P RP3-370M22.8 RP11-505K9.4 SMURF2P1 FAM90A2P RP11-346J10.2 CCL27 RP1-37E16.12 CDX1 IMPA1P1 OR9K1P RP11-214K3.25 RP11-403F21.4 LINC00674 DASS-23B5.1 SPATA20P1 ZFP92 OR5BK1P GCSHP3 STARD5 RP11-119D9.4
CTD-2666L21.1 CTB-161M19.2 RRN3P2 UGT2A3 RP11-65B7.2 RNF186 ZNF512 RP11-100G15.12 SIGLEC17P RP13-210D15.9 TCP10L IFITM4P AC093724.2 CLCP1 HMGN2P27 ANKRD18CP ZNF705EP GS1-114I9.3 ENPP7P4 CTD-2104P17.1 GIMD1 C14orf180 OR52V1P LGALS9DP LA16C-60G3.6

Transcription factor: HOXB2 (homeobox B2)
